# Immunoglobulin kappa (IGK) orphons

Organism: Homo sapiens
Source: HGNC gene groups

These are IGK genes that are found outside of the 2p11.2 IGK locus and therefore cannot form part of an immunoglobulin-encoding gene. References: PMID:24600447.

Members (32):
IGKV1OR-2, IGKV1OR-3, IGKV1OR-4, IGKV1OR1-1, IGKV1OR10-1, IGKV1OR15-118, IGKV1OR2-0, IGKV1OR2-1, IGKV1OR2-108, IGKV1OR2-11, IGKV1OR2-118, IGKV1OR2-2, IGKV1OR2-3, IGKV1OR2-6, IGKV1OR2-9, IGKV1OR22-1, IGKV1OR22-5, IGKV1OR9-1, IGKV1OR9-2, IGKV1ORY-1, IGKV2OR2-1, IGKV2OR2-10, IGKV2OR2-2, IGKV2OR2-4, IGKV2OR2-7,
IGKV2OR2-7D, IGKV2OR2-8, IGKV2OR22-3, IGKV2OR22-4, IGKV3OR2-268, IGKV3OR2-5, IGKV3OR22-2

Identifier: HGNC group 352
Parent terms: subgroup of Immunoglobulin kappa (IGK)
